# CXCR chemokine receptor binding

Organism: Rattus norvegicus
Source: Gene Ontology annotations
Aspect: molecular function
Evidence codes: IBA biological aspect of ancestor; IEA electronic annotation; ISO sequence orthology

Binding to a chemokine receptor in the CXCR family.

Genes annotated directly (3):
- Itch (itchy E3 ubiquitin protein ligase): enables, IEA; ISO
- Cxcl11 (C-X-C motif chemokine ligand 11): enables, ISO
- Cxcl12 (C-X-C motif chemokine ligand 12): enables, ISO

Genes annotated directly: enables, IBA (5):
- Cxcl10 (C-X-C motif chemokine ligand 10)
- Cxcl13 (C-X-C motif chemokine ligand 13)
- Cxcl6 (C-X-C motif chemokine ligand 6)
- Cxcl9 (C-X-C motif chemokine ligand 9)
- Pf4 (platelet factor 4)

Further genes annotated to more specific terms (2):
- Cx3cl1 (C-X3-C motif chemokine ligand 1)
- Tff2 (trefoil factor 2)

Identifier: GO:0045236
Synonyms: alpha chemokine receptor binding
Parent terms: is a chemokine receptor binding
Child terms with annotated genes: interleukin-8 receptor binding (1); CXCR4 chemokine receptor binding (1); CXCR5 chemokine receptor binding (1); CXCR3 chemokine receptor binding (5)
